Organism: Gallus gallus
Source: Gene Ontology annotations
Aspect: biological process
Evidence codes: IBA biological aspect of ancestor; IEA electronic annotation; ISS sequence or structural similarity

Genes annotated directly (2):
- NAIF1 (nuclear apoptosis inducing factor 1): involved in, IEA; ISS PMID:16378748
- THEM4 (thioesterase superfamily member 4): involved in, IBA

Further genes annotated to more specific terms (7):
ACAA2, RHOT2, RHOT1, ATF2, VDAC2, BNIP3, BLOC1S2

GO term: regulation of mitochondrial membrane permeability involved in apoptotic process
Any regulation of mitochondrial membrane permeability that is involved in apoptotic process.
Identifier: GO:1902108
Synonyms: regulation of mitochondrial membrane permeability involved in apoptotic cell death; regulation of mitochondrial membrane permeability involved in apoptotic programmed cell death; regulation of mitochondrial membrane permeability involved in programmed cell death by apoptosis; regulation of transport across mitochondrial membrane involved in apoptotic cell death; regulation of transport across mitochondrial membrane involved in apoptotic process; regulation of transport across mitochondrial membrane involved in apoptotic programmed cell death
Parent terms: is a apoptotic mitochondrial changes; is a regulation of mitochondrial membrane permeability
Child terms with annotated genes: negative regulation of mitochondrial membrane permeability involved in apoptotic process (1); positive regulation of mitochondrial membrane permeability involved in apoptotic process (6)
